Relations of Homo sapiens SLC44A2 in MSigDB transcription factor motif sets, through Pathway Commons

SLC44A2 has its expression controlled by MYOD1; NHLH1; REPIN1.